# mmu-miR-881-3p

Organism: Mus musculus
Source: DIANA-TarBase v9

Targets supported by HITS-CLIP (17):
- Arl5b (ADP-ribosylation factor-like 5B)
- Cdc73 (cell division cycle 73, Paf1/RNA polymerase II complex component)
- Cdsn (corneodesmosin)
- Cenpe (centromere protein E)
- Cert1 (ceramide transporter 1)
- Fnbp1l (formin binding protein 1-like)
- Gm50253
- H2ac7 (H2A clustered histone 7)
- Heatr5b (HEAT repeat containing 5B)
- Ncor1 (nuclear receptor co-repressor 1)
- Nek1 (NIMA (never in mitosis gene a)-related expressed kinase 1)
- Snapc2 (small nuclear RNA activating complex, polypeptide 2)
- Tpm3-rs7 (tropomyosin 3, related sequence 7)
- Ttll4 (tubulin tyrosine ligase-like family, member 4)
- Usp34 (ubiquitin specific peptidase 34)
- Zbtb20 (zinc finger and BTB domain containing 20)
- Zbtb9 (zinc finger and BTB domain containing 9)
